# ear lobe hypoplasia

Organism: Mus musculus
Source: Mouse Genome Informatics, Mammalian Phenotype annotations of single-gene genotypes

decrease in the number of normal cells in normal arrangement in the ear lobe, typically resulting in decreased size

Genes whose perturbation gives this phenotype (1):
- Tbx1 (T-box 1): Tbx1<tm1Bld>/Tbx1<tm5Bld> PMID:16914493

Identifier: MP:0003679
Synonyms: hypoplastic ear lobes
Parent terms: is a abnormal ear lobe morphology
